embryo
Homo sapiens, TISSUES (Jensen lab), knowledge channel; confidence from 1 to 5

An animal in the early stages of growth and differentiation that are characterized by cleavage, the laying down of fundamental tissues, and the formation of primitive organs and organ systems; especially: the developing human individual from the time of implantation to the end of the eighth week after conception.

Identifier: BTO:0000379
Parent terms: is a embryonic structure
Child terms with annotated genes: myoblast (3); germ layer (11); embryonic stem cell (26); pronephros (702); bud (2); neural arch (1); embryonic fibroblast (13); embryonic brain (12)
Aspect: BrendaTissueOBO

Genes annotated directly: confidence 4, UniProtKB-RC (1104):
EPN2, GINS2, CAND2, FNDC3A, NOX4, FBXW7, ASIC3, PSMD3, FGFR2, ZC3H11A, SMC1A, LARP4B, PLA2G4F, PSMC5, RBM15, ARHGEF17, TRIM2, MYSM1, TMTC2, ZFC3H1, RIN3, TAF1A, RALY, ZBTB33, RPS12,
RBM6, PSMC2, RUFY3, FSAF1, CLASP2, TMEM192, SLC4A7, RPL30, ASXL2, EMD, SSH3, RADX, FPGT-TNNI3K, B4GALT4, SNAPC3, IFT57, RAD23A, TRIM6, UCHL3, ACTR3B, USP47, NSMCE4A, MICAL1, TRPC3, EIF2AK2,
ATG9A, DYNC2H1, ATAD5, TTC21B, HPS5, ZNF462, MOV10, SFSWAP, DENND4C, ZNF692, MARCKSL1, PSMD13, COBLL1, PRRT2, ELOB, COPS3, ENOX1, MRPS35, SIL1, ANK3, PEG3, ZNF592, SNRNP27, WDR41, SDE2,
DET1, ZNF608, YAP1, AKAP12, GDNF, PSMB4, MREG, MCM2, MBOAT2, KMT2E, CALM2, ISL2, SLC9A1, SORBS2, EDC4, KANK2, PLAGL2, PALB2, PRPSAP2, ACTR3C, GABARAPL2, HERC5, PIGU, WRAP53, KANSL3,
SPICE1, VPS13D, CRTC1, TCOF1, CSRNP3, OC90, MATN4, CREB1, ZBTB40, PSMB6, DARS1, WTAP, SUMF2, NUCKS1, CCAR1, ADGRG7, GPATCH2, APPL1, HSPA4, USP10, MMS22L, POLR1G, SIMC1, AMELX, SEPTIN11,
PSMA5, TAPBPL, CLPTM1L, MTERF2, CERCAM, TCF19, SETX, POLE2, H4C1, PGAP1, TBL1XR1, CD248, TCEAL3, LRBA, ZMYND11, EYA3, FKBP5, JMJD1C, RANBP9, TMEM150A, ARPC4-TTLL3, NHS, DKK1, DCK, CNOT10,
MAP2K7, IK, SUMO1, PSMD7, FREM1, PSPC1, OGFOD1, LMBR1, MOB1A, ZZZ3, SLC38A9, UTP3, UPF1, RSF1, ARHGAP27, UBAP2L, PSME4, PER1, PJA1, SPEN, UACA, UBQLN4, CCNJL, ACSF3, NLGN1,
BOC, TUT7, FHL3, CNOT4, BRCC3, PTGR2, FKBP4, HDHD5, DDX56, I6L893_HUMAN, ATP11C, CNTLN, CNKSR1, ZNF691, SRPRB, CENPT, MXRA8, EPS15, METTL18, TES, TAF11, KIF26B, FANCI, TMEM45A, ZNF556,
ISY1-RAB43, BEX4, CIAO2B, ZNF12, TNNI3K, PPL, MORC4, XPA, RAD50, SPAG5, GARS1, UCHL5, LARP1, SCAF11, NSUN4, DNAH7, TBC1D1, TMEM242, INTS3, FXYD6, AKAP9, PTGES3, PHF8, CAPN15, PRRG3,
CENPF, SPDL1, PSMB7, TUT4, ACAD8, PSMC1, RSPO3, ADAM15, INTS11, PERP, H4C6, QTMAN, NTRK1, TUBB4B, PSMD2, PLPPR3, GMPPA, TENT4B, H4C16, PHF6, TAPT1, TRMU, BTF3, PHC2, TET2,
PRDM10, ITSN2, ZNF521, RNF138, HAVCR2, SYNCRIP, CPNE8, ATG2B, RFT1, INA, KDM2A, PCDH12, EXO1, RIPPLY3, RPL26, TSC1, ZNF777, PSMD8, TCF12, NCAPH2, MANEA, MED17, SDC2, KIF2C, SERF2,
CRYZ, RNF19A, CCDC107, NCAPD2, KANSL1, UBE3A, MECOM, MAP1A, GTF2H5, SPRTN, DMAP1, TSC22D3, PSIP1, PNMA2, KHDC3L, ZC3H13, ILF2, PPIG, NOX3, ERGIC3, RFC3, SF3B2, MAP4, BPTF, SPX,
MTO1, NAGA, HSPB1, RAD23B, NOB1, ZRANB2, THAP4, MAD2L2, HOXB6, ZCCHC8, EFEMP2, CNOT2, CUX1, FBXO9, CEP97, DNAJC7, NRK, ARHGAP6, TRIM32, G3BP1, ZBTB21, USP1, PTPN14, TP53BP1, CHRNA9,
PSMB3, NDN, STARD9, SH3PXD2A, ORC6, RAPGEF2, RADIL, ZKSCAN1, YPEL1, ELL, ENAH, ADAR, TRMT13, CNPY4, AFDN, EIF4EBP1, PTGES2, ZNF573, DBF4, BID, SARS1, RRM2, NCOA1, DLX1, DDX17,
PSMA7, HIF3A, CBR4, ARHGEF10L, BCL7A, RSBN1, COA1, KHSRP, USP28, CFLAR, H3BMM0_HUMAN, LUC7L3, SART3, ABLIM1, UBAC2, U2AF1, THRAP3, PNKD, MAFB, TMPO, CNOT1, KIF22, ABHD8, TSPAN9, ROCK1,
MTCL2, H4C11, AFF4, CDC42EP1, TVP23B, ZMYND8, ATOSB, ELMO2, SRRT, SF3B5, CD46, UBE2H, ATP2B4, RAB34, FANCD2, PDPK1, KRI1, EIF2A, DCAF10, UMODL1, RNF167, ZFYVE26, LPAR3, SOX11, ABCB6,
WWC2, MBLAC2, PLEC, H4C4, ZBTB14, CCNC, ZNF572, USP39, AFTPH, ARMC6, NKAP, RAB8B, PCP4, PPP6C, SLC4A1AP, TOP2B, KLHL42, TMEM86A, PSMB5, H4C2, SERGEF, C1QBP, TMEM161B, NUBP2, NET1,
TXNDC11, CALM3, ATG4B, ZNF280C, MID1, HSP90AB1, CTSC, ZBTB8A, PHF21A, ABCB9, PSMD10, ARGLU1, TMEM25, YIPF3, CRBN, SMARCA5, AGGF1, CCNH, EDA2R, RIC3, HSPA8, NPHP1, FZD10, TMUB2, LRRFIP2,
FUT8, NDFIP1, BCL2L11, EFTUD2, UBXN7, PPP1CC, NEMF, ERGIC2, PHC3, PACS1, CAND1, PHACTR3, HGF, PHYHD1, ZNF621, SINHCAF, FLRT3, ZFHX3, WT1, OSR2, SMC3, TRAM1L1, ALG10, ATE1, PSMA1,
KCTD2, CCP110, YAF2, CERS4, RIMBP2, DNAJB14, RIMS3, POP4, PARD3, UBE2I, CDC42EP2, ADSL, SPIN1, TRMT6, ARMC10, ZNF318, SRRM2, FUBP3, ANKHD1, SOX6, Q2LD45_HUMAN, SESN1, FNBP1, PSMA6, DLX6,
GPN1, UBXN4, PSMD6, TPR, MEOX2, SCRN2, PDPR, CBX8, ZBTB41, JKAMP, DHPS, STUB1, ZBTB10, VCP, TENM4, MBP, PSMC4, CAAP1, ZNF514, USP53, ATRX, SEC61B, BRD7, DENND2A, MCM10,
EEF1D, PJA2, METTL3, RAB18, EIF5A, TNFSF12, TFEC, ARL5B, MTA3, ZMYM4, USP34, TIGAR, PSME3, DCTN2, MAPK14, HNRNPC, USP9X, XRCC3, ZSCAN22, FAM76B, CLTC, LIF, TTF1, EPHX3, ILKAP,
ZNF24, SMARCA4, HSPA4L, DPP3, KYAT3, MYNN, RUVBL2, NCOA5, TBCB, NUFIP2, ZNF335, PCNX2, TIPIN, ICE2, RBM14-RBM4, CELF4, MED9, RHOQ, ZNF268, FIBIN, DNAJB4, RANBP3, VPS4B, KCND1, SLTM,
OSBPL1A, H4C12, WDR70, CREB3L1, IQGAP3, KDM4D, PARP1, ZFPM1, PRTFDC1, NFATC3, EIF3E, SHARPIN, ARIH2, PSMD12, DCPH1, DNAJB6, GGT5, INPP5E, MAGT1, MSX1, CPSF7, NIN, DOCK11, PREX2, EEF1A1,
HUWE1, H4C15, SLC25A5, GPC3, OGFR, DFFA, ANKS6, CACHD1, AZI2, CNOT12, KAT6A, BRCA2, CERS2, DHX58, RNF31, MAPKAP1, GIGYF2, PALM3, UIMC1, EBF2, NIPAL1, EEF1B2, CGGBP1, RIMS4, SSBP2,
TERF2IP, BEND5, TRIM34, SVIL, MAGED2, COPE, CLSPN, NOSIP, PPCS, PIDD1, GAPVD1, NCBP2, VIM, PHF3, SCML2, RHOJ, SMG1, TRPC4, APOL2, RIF1, AMOT, MIPOL1, SLC52A1, ABCA9, LPCAT2,
UBA3, LRFN1, KLHL8, UBN2, SLC44A2, ARHGAP35, ZNF772, PHPT1, ITPA, RFC1, CHD7, ACTL6A, UTP25, RBM34, SEC13, GBGT1, VPS72, POLR2J, ESRRG, EYA2, PSMA4, CEP170, ADGRA2, DRC9, NSMF,
CHEK1, H4C8, MAD1L1, GTF3C1, EFCC1, NARF, HOXB7, DDX6, TNRC18, ADNP, ATG101, ZNF264, CARD19, ZBTB44, BUB1, TDRD3, PSMC3, UBR1, POLDIP3, SLC30A7, CCN4, HIGD1A, KLHL22, HAP1, H4C9,
MYPN, ZKSCAN4, UTP14A, TMEFF2, NYNRIN, HPSE, PRKDC, PPP4R1, CEND1, SUN2, NANOG, UBE3C, LRRC41, CD2BP2, MIA2, COL2A1, SUGP2, CSTF2, SYS1, ARHGEF12, PAAF1, TMEM248, PPFIA1, PTPN3, NPM1,
NSL1, CGN, MYH10, MAEA, RPA1, POLE, GMEB1, ZNF805, NLE1, PRKD3, OBI1, TOR1AIP1, PRXL2A, C1QTNF3, CALM1, FRZB, FYCO1, MLST8, TANC2, WDHD1, NHERF2, MED13L, PKP2, POLE4, SAMM50,
FEZF2, CDC5L, AAGAB, PROX1, TRAF3IP2, PNN, ASB3, PIN1, EIF4G3, ISYNA1, RIPK4, TP53, DNAJB11, RAN, PTPRB, CDCA8, C11orf68, SUSD4, TOPBP1, TUBD1, FGFR1, EPHB3, NUP107, NEIL2, ZBTB2,
AKT3, AEBP2, TPST2, BBS12, LYSET, CDC42, SGPP1, PAGR1, IWS1, PPM1G, GORAB, LRRC1, MTBP, PSMC6, SH3RF1, ZCRB1, DHX29, ZNRD2, EMP1, WRN, ITSN1, NCSTN, CDKN1B, HK1, DNAJC1,
PELP1, DOCK7, ZDHHC20, OSBPL6, PSMA3, RO60, PSMB2, ZNF266, PSMD1, PGRMC1, DLX2, FJX1, EOGT, HELB, CABIN1, FANCA, CBR3, SLITRK6, ISY1, SLC66A3, SMARCA2, COPS7A, POLR3E, SMARCB1, PCMTD1,
ITGAE, PAX5, SENP7, LUC7L, JMJD6, SKIL, FSD1, PUDP, ATG5, DLX5, CHTF18, MRTFA, OCLN, DKFZP686D09174.1-001, SLC12A4, NACA2, KAT7, ASPN, ARID5B, TTC5, TAF1C, RAF1, LAP3, RNF216, DDX52,
PYCR1, ZCWPW1, ZNF638, DPF3, FOXJ2, KDM7A, PSMD14, BRCA1, CLXN, PNISR, SART1, SLC25A23, RIC8A, CDC73, WIPI1, EIF4A1, RBM14, NECTIN3, PSME2, SUFU, PSME1, BOD1L1, ARHGAP4, SMARCAD1, THOC5,
IGHMBP2, PSMD11, SARDH, RALGAPA1, RAD52, ADRB2, HNRNPF, ATF7IP, HMGA1, SLC8A1, GPRC5C, CNOT7, MCM6, MEAF6, GLIPR2, LSR, SCFD1, KIF20B, ARPC4, TOR2A, PAPOLG, DIRAS3, RNF20, PTGFRN, TAF15,
HNRNPUL1, DAZAP1, TIPRL, ABHD17A, XPC, GGA1, PHF5A, NACA, AASDHPPT, ZC3H4, ADRM1, XRN1, MPPE1, MIER3, PPIL3, NPHP3, TADA1, ORC3, PTBP3, PPTC7, FOXK2, LTBP4, CTBP1, KCTD12, EBAG9,
PBX2, BIRC7, PSMB1, RTKN2, KCNH1, ATP6V0A2, SAP30L, ANKRD26, MED1, HEATR1, KIF11, LSM14A, CHMP6, EHMT1, RBM10, SRCAP, TMEM119, POLD3, CXCL14, PITX1, TBC1D15, SCAP, BAZ2A, MSH2, ATM,
ZNG1A, TMED4, KCNMB2, H2AX, CREB5, SEM1, DHX9, ABL2, BCL11A, KNOP1, NCOA7, GMNN, ABHD17C, DCLRE1C, MEN1, SERTAD3, CD19, CCDC120, HERC1, TPI1, WWTR1, MBNL3, PHLDB2, PDS5B, TRPS1,
MUC20, NIPBL, RBM26, CCT5, CDKN1C, H4C3, SSBP1, RGS12, KAT8, CSNK1G3, ZNF830, ZNF281, NKIRAS2, DAGLB, RAB28, AMELY, TBX2, CTNND1, MFSD8, RSAD1, SHPK, PLAGL1, STMN1, ZC3H8, LAMTOR5,
GPS1, SLC52A2, PXN, TOM1L1, PUS10, KDM3A, USF1, NANOGP1, NOL10, CDK13, SIX4, TUBA1B, TERT, SCAF8, NLGN4Y, RALGPS2, PPP2R5D, PPP1R12C, TACC1, VIRMA, SLIT2, ELF1, POLE3, BMAL2, MYH7B,
GPATCH1, PDCL, RINT1, EPYC, SAAL1, H4C13, RNF19B, CHD4, POP1, RAB3GAP2, H4C5, GRAMD1C, SPOCK3, PLXNA3, CREBBP, UBQLN1, TMEM35A, SMU1, ARMCX4, SEPTIN6, NTAQ1, A8K0M9_HUMAN, QKI, ARID1A, RBBP6,
LIG1, LATS1, OXSR1, TRIM28, KCNIP2, WDR72, ETAA1, TUBA1C, CPLANE1, ADD2, CDK4, RASSF9, SPATA6, BAALC, MSH6, ZCCHC7, MAP1B, KMT2D, PARP6, EYA1, PSMA2, NUMA1, NASP, TFR2, PKHD1,
NPEPL1, UBE2W, PDLIM7, PBK, PABPC4L, ZC3H14, DROSHA, PCID2, NONO, METTL13, MLLT10, NBN, POLR2C, SPAG9, AHDC1, DCP2, AUNIP, MORF4L1, PRPF8, SNIP1, HP1BP3, SH2D3A, ZBTB18, FREM2, CLNS1A,
PHOX2A, PSMD4, PLK3, H4C14
